Organism: Homo sapiens
Source: miEAA, miRBase Seed family mature

microRNAs (1):
- hsa-miR-506-5p

microRNA set: AUUCAGG
